Organism: Macaca mulatta
Source: Gene Ontology annotations
Aspect: biological process
Evidence codes: IEA electronic annotation

Genes annotated directly (1):
- SLC6A1 (solute carrier family 6 member 1): involved in, IEA

GO term: inorganic anion import across plasma membrane
The directed movement of inorganic anions from outside of a cell, across the plasma membrane and into the cytosol.
Identifier: GO:0098658
Synonyms: inorganic anion import into cell
Parent terms: is a inorganic anion transport; is a inorganic ion import across plasma membrane
